Gene list: dnm1
Organism: Homo sapiens
Source: Harmonizome dataset GeneRIF Biological Term Annotations
Set type: biological term
Association: gene-biological term associations from literature-supported statements describing functions of genes
Measurement: association by literature curation
dynamin 1. This gene encodes a member of the dynamin subfamily of GTP-binding proteins. The encoded protein possesses unique mechanochemical properties used to tubulate and sever membranes, and is involved in clathrin-mediated endocytosis and other vesicular trafficking processes. Actin and other cytoskeletal proteins act as binding partners for the encoded protein, which can also self-assemble leading to stimulation of GTPase activity. More than sixty highly conserved copies of the 3' region of this gene are found elsewhere in the genome, particularly on chromosomes Y and 15. Alternatively spliced transcript variants encoding different isoforms have been described. [provided by RefSeq, Jul 2008] (NCBI Entrez Gene Database, 1759)

Genes (3):
- FIS1 (fission, mitochondrial 1)
- DNM3 (dynamin 3)
- DNM1 (dynamin 1)
